Set: PMC6042247-NIHMS966841-supplement-Sup Table 2.xlsx-Gene Sets-ISL1 ISL1
Species: Homo sapiens
Database: Enrichr library Rummagene transcription factors
Study: PMC6042247
Set type: gene sets mined from supplementary tables of open-access papers
Resource: https://rummagene.com/

Genes (56):
ABCB4, ANGPTL4, APC, APEX1, CAMK4, CASP6, CDKN2A, CDKN2B, CDKN2D, CELSR2, CHST12, CKMT2, CLCA2, CLPS, CNOT4, CNTROB, COL16A1, CSF2RA, DTX2, ERCC1, ETHE1, FFAR3, GCNT1, GP9, GPR42,
GPRC5C, GSN, IGFBP7, IL2RB, INHBA, INSM1, ITGA3, ITGB8, ITPR2, LIPH, MCM3, MMP11, MSX1, NAPG, NCOA3, NDUFA6, PEX16, PML, PPARD, PSMB9, REEP5, RFC2, SEMA3B, SLC19A2, SLC2A1,
SOD2, TCOF1, TPD52, TRAK2, UPB1, VNN1
